abrine
Homo sapiens, Harmonizome dataset CTD Gene-Chemical Interactions

Link: http://ctdbase.org/detail.go?type=chem&acc=C496492
Set type: chemical
Association: gene-chemical associations by manual literature curation
Measurement: association by literature curation

Genes (7):
FAS, PARP1, DFFB, FASLG, CASP8, CASP3, FADD
